Organism: Homo sapiens
Source: MSigDB 2026.2.Hs, Human Phenotype Ontology

Members (6):
- BCS1L (BCS1 ubiquinol-cytochrome c reductase complex chaperone)
- FTH1 (ferritin heavy chain 1)
- FTL (ferritin light chain)
- STEAP3 (STEAP3 metalloreductase)
- TMPRSS6 (transmembrane serine protease 6)
- WAS (WASP actin nucleation promoting factor)

Set: HP_DECREASED_TRANSFERRIN_SATURATION
Decreased transferrin saturation. A below normal level of saturation of serum transferrin with iron. [https://orcid.org/0000-0002-0736-9199]
Exact source: HP:0012464
